Disease: Muir-Torre syndrome
Species: Rattus norvegicus
Database: Alliance of Genome Resources disease annotations
Description: A Lynch syndrome that is characterized by a propensity to develop cancers of the gastrointestinal tract, genitourinary tract, and skin that has material basis in mutations in DNA mismatch repair genes.
Identifier: DOID:0050465
Synonyms: CUTANEOUS SEBACEOUS NEOPLASMS AND KERATOACANTHOMAS, MULTIPLE, WITH GASTROINTESTINAL AND OTHER CARCINOMAS; MRTES; Muir-Torré syndrome
Parent terms: is a hereditary nonpolyposis colorectal cancer type 2; is a sebaceous gland neoplasm; is a Genetic Skin Diseases
Evidence codes: IEA electronic annotation

Associated genes (3):
- Mlh1 (mutL homolog 1): implicated via orthology, IEA based on MLH1 (Hsa)
- Fhit (fragile histidine triad diadenosine triphosphatase): implicated via orthology, IEA based on Fhit (Mmu)
- Msh2 (mutS homolog 2): implicated via orthology, IEA based on MSH2 (Hsa)
